histone H3T11 kinase activity
Homo sapiens, Gene Ontology annotations

Catalysis of the reaction: histone H3-threonine (position 11) + ATP = histone H3-phosphothreonine (position 11) + ADP. This reaction is the addition of a phosphate group to the threonine residue at position 11 of histone H3.

Identifier: GO:0035402
Synonyms: histone H3-T11 kinase activity; histone kinase activity (H3-T11 specific); histone threonine kinase activity (H3-T11 specific); histone-threonine kinase activity (H3-T11 specific)
Parent terms: is a protein serine/threonine kinase activity; is a histone H3 kinase activity
Aspect: molecular function
Evidence codes: IBA biological aspect of ancestor; IDA direct assay; IEA electronic annotation

Genes annotated directly (3):
- CHEK1 (checkpoint kinase 1): enables, IDA PMID:18243098; IBA; IEA
- PKM (pyruvate kinase M1/2): enables, IDA PMID:22901803; IDA (part of positive regulation of transcription by RNA polymerase II; occurs in nucleus) PMID:24120661
- PKN1 (protein kinase N1): enables, IDA PMID:18066052

Shown not to apply (1):
- PKM : enables, IDA PMID:22901803
